microRNA set: ALDH1A3
Species: Homo sapiens
Database: miEAA, NPInter mature

microRNAs (9):
- hsa-miR-612
- hsa-miR-544a
- hsa-miR-1256
- hsa-miR-326
- hsa-miR-330-3p
- hsa-miR-16-1-3p
- hsa-miR-34b-3p
- hsa-miR-379-3p
- hsa-miR-449c-3p
